Organism: Homo sapiens
Source: Human Phenotype Ontology gene annotations

Genes with this phenotype in their diseases (198):
- ACBD6: neurodevelopmental disorder with progressive movement abnormalities (OMIM:620785, 1/1)
- ADGRG1: Bilateral perisylvian polymicrogyria (ORPHA:98889, occasional); Bilateral frontoparietal polymicrogyria (ORPHA:101070, frequent)
- AHI1: Joubert syndrome with ocular anomaly (ORPHA:220493, very frequent); Isolated Joubert syndrome (ORPHA:475, very frequent); Joubert syndrome 3 (OMIM:608629, 4/4)
- ALX4: frontonasal dysplasia with alopecia and genital anomaly (OMIM:613451)
- AP1S2: syndromic X-linked intellectual disability 5 (OMIM:304340, 1/5)
- APC2: Sotos syndrome (ORPHA:821, occasional)
- ARHGEF2 (Rho/Rac guanine nucleotide exchange factor 2): neurodevelopmental disorder with midbrain and hindbrain malformations (OMIM:617523, 1/2)
- ARL13B: Isolated Joubert syndrome (ORPHA:475, very frequent)
- ARL3: Isolated Joubert syndrome (ORPHA:475, very frequent); Joubert syndrome 35 (OMIM:618161, 4/4)
- ARMC9: Isolated Joubert syndrome (ORPHA:475, very frequent)
- ASNS: congenital microcephaly - severe encephalopathy - progressive cerebral atrophy syndrome (OMIM:615574, 1/1)
- ASXL3: Bainbridge-Ropers syndrome (ORPHA:352577, occasional)
- ATN1: congenital hypotonia, epilepsy, developmental delay, and digital anomalies (OMIM:618494, 2/8)
- ATP2B3: X-linked non progressive cerebellar ataxia (ORPHA:314978, frequent)
- ATP6V0A2 (ATPase H+ transporting V0 subunit a2): Wrinkly skin syndrome (ORPHA:2834, frequent)
- ATP9A: neurodevelopmental disorder with poor growth and behavioral abnormalities (OMIM:620242, 1/2)
- ATR: Seckel syndrome 1 (OMIM:210600)
- B9D1 (B9 domain containing 1): Isolated Joubert syndrome (ORPHA:475, very frequent)
- B9D2: Isolated Joubert syndrome (ORPHA:475, very frequent)
- BICD2: spinal muscular atrophy, lower extremity-predominant, 2b, prenatal onset, autosomal dominant (OMIM:618291, 1/2)
- C2CD3: orofaciodigital syndrome type 14 (OMIM:615948, 2/2)
- CBY1: Isolated Joubert syndrome (ORPHA:475, very frequent)
- CC2D2A: Joubert syndrome with oculorenal defect (ORPHA:2318, very frequent); Joubert syndrome with hepatic defect (ORPHA:1454, very frequent); COACH Syndrome 2 (OMIM:619111, 1/1)
- CCDC32: cardiofacioneurodevelopmental syndrome (OMIM:619123, 1/1)
- CDC42BPB: Chilton-Okur-Chung neurodevelopmental syndrome (OMIM:619841, 3/12)
- CENPF: Stromme syndrome (OMIM:243605)
- CEP104: Isolated Joubert syndrome (ORPHA:475, very frequent)
- CEP120: Joubert syndrome with ocular anomaly (ORPHA:220493, very frequent); Isolated Joubert syndrome (ORPHA:475, very frequent)
- CEP164 (centrosomal protein 164): nephronophthisis 15 (OMIM:614845, 1/7)
- CEP290 (centrosomal protein 290): Joubert syndrome with oculorenal defect (ORPHA:2318, very frequent)
- CEP41: Joubert syndrome with ocular anomaly (ORPHA:220493, very frequent); Isolated Joubert syndrome (ORPHA:475, very frequent)
- CLXN (calaxin): ciliary dyskinesia, primary, 53 (OMIM:620642, 1/3)
- CNTNAP2: cortical dysplasia-focal epilepsy syndrome (OMIM:610042, 1/2)
- COG1: COG1-congenital disorder of glycosylation (OMIM:611209, 1/2); COG1-CDG (ORPHA:263508, frequent)
- COQ4: Spastic Ataxia 10, Autosomal Recessive (OMIM:620666, 1/6)
- CPLANE1 (ciliogenesis and planar polarity effector complex subunit 1): Isolated Joubert syndrome (ORPHA:475, very frequent); orofaciodigital syndrome type 6 (OMIM:277170); Orofaciodigital syndrome type 6 (ORPHA:2754, occasional)
- CPSF3: neurodevelopmental disorder with microcephaly, hypotonia, nystagmus, and seizures (OMIM:619876, 1/5)
- CPT2: Carnitine palmitoyl transferase II deficiency, neonatal form (ORPHA:228308, occasional)
- CRNKL1: progressive microcephaly with simplified gyral pattern and cerebellar hypoplasia (OMIM:621436, 3/3)
- CSPP1: Joubert syndrome with Jeune asphyxiating thoracic dystrophy (ORPHA:397715, occasional); Isolated Joubert syndrome (ORPHA:475, very frequent)
- CWF19L1 (CWF19 like cell cycle control factor 1): autosomal recessive spinocerebellar ataxia 17 (OMIM:616127, 3/3); Autosomal recessive cerebellar ataxia due to CWF19L1 deficiency (ORPHA:453521, frequent)
- DAG1: Muscle-eye-brain disease with bilateral multicystic leucodystrophy (ORPHA:370997, frequent); muscular dystrophy-dystroglycanopathy (congenital with brain and eye anomalies), type A9 (OMIM:616538, 2/2)
- DCHS1: Cerebrofacioarticular syndrome (ORPHA:314679, occasional)
- DENND5A: developmental and epileptic encephalopathy, 49 (OMIM:617281, 1/3)
- DHRS3: craniosynostosis-scoliosis syndrome (OMIM:621499, 1/2)
- DPH1: developmental delay with short stature, dysmorphic facial features, and sparse hair 1 (OMIM:616901, 4/6); Craniofacial dysplasia-short stature-ectodermal anomalies-intellectual disability syndrome (ORPHA:459061, frequent)
- DPH2: Craniofacial dysplasia-short stature-ectodermal anomalies-intellectual disability syndrome (ORPHA:459061, frequent)
- DPH5: neurodevelopmental disorder with short stature, prominent forehead, and feeding difficulties (OMIM:620070, 1/5)
- DYNC1H1: cortical dysplasia, complex, with other brain malformations 13 (OMIM:614563, 3/11)
- EBF3 (EBF transcription factor 3): hypotonia, ataxia, and delayed development syndrome (OMIM:617330, 4/10)
- EIF4A2: neurodevelopmental disorder with hypotonia and speech delay, with or without seizures (OMIM:620455, 3/3)
- EPG5: Vici syndrome (OMIM:242840)
- EXOC2: neurodevelopmental disorder with dysmorphic facies and cerebellar hypoplasia (OMIM:619306, 3/6)
- EXOC3L2: brain malformation renal syndrome (OMIM:620943, 3/4)
- EXOSC8: pontocerebellar hypoplasia, type 1C (OMIM:616081, 4/8)
- FAM149B1: Orofaciodigital syndrome type 6 (ORPHA:2754, occasional)
- FAT4: Cerebrofacioarticular syndrome (ORPHA:314679, occasional)
- FDXR: Optic atrophy-ataxia-peripheral neuropathy-global developmental delay syndrome (ORPHA:543470, occasional); multiple mitochondrial dysfunctions syndrome 9B (OMIM:620887, 1/1)
- FEM1B: neurodevelopmental disorder with behavioral, ear, and skeletal abnormalities (OMIM:621263, 1/2)
- FIG4: Yunis-Varon syndrome (OMIM:216340, 2/2)
- FKRP: Congenital muscular dystrophy with intellectual disability (ORPHA:370968, occasional)
- FOSL2: aplasia cutis-enamel dysplasia syndrome (OMIM:620789, 1/11)
- FOXC1: Axenfeld-Rieger syndrome type 3 (OMIM:602482); anterior segment dysgenesis 3 (OMIM:601631, occasional)
- FRMD4A: severe intellectual disability-corpus callosum agenesis-facial dysmorphism-cerebellar ataxia syndrome (OMIM:616819); Severe intellectual disability-corpus callosum agenesis-facial dysmorphism-cerebellar ataxia syndrome (ORPHA:466688, frequent)
- FSD1L: Retinitis pigmentosa 109 (OMIM:621656, 1/1)
- GJB2: KID syndrome (ORPHA:477, very rare)
- GJB6 (gap junction protein beta 6): KID syndrome (ORPHA:477, very rare)
- GMPPB: Congenital muscular dystrophy with intellectual disability (ORPHA:370968, occasional)
- GON4L: Li-Takada-Miyake syndrome (OMIM:621212, 1/1)
- GOT2: developmental and epileptic encephalopathy, 82 (OMIM:618721, 3/4)
- GPC3: Simpson-Golabi-Behmel syndrome type 1 (OMIM:312870)
- GRIA3: X-linked intellectual disability due to GRIA3 mutations (ORPHA:364028, occasional)
- H3-3A: Bryant-Li-Bhoj neurodevelopmental syndrome 1 (OMIM:619720, 1/32)
- HHAT (hedgehog acyltransferase): chondrodysplasia-pseudohermaphroditism syndrome (OMIM:600092, 3/4)
- HNRNPH1: neurodevelopmental disorder with craniofacial dysmorphism and skeletal defects (OMIM:620083, 1/1)
- HNRNPR (heterogeneous nuclear ribonucleoprotein R): neurodevelopmental disorder with dysmorphic facies and skeletal and brain abnormalities (OMIM:620073, 3/5)
- HYLS1: Isolated Joubert syndrome (ORPHA:475, very frequent)
- IFT172: short-rib thoracic dysplasia 10 with or without polydactyly (OMIM:615630, occasional)
- IFT74: Isolated Joubert syndrome (ORPHA:475, very frequent)
- INPP4A: neurodevelopmental disorder with growth impairment, quadriparesis, and poor or absent speech (OMIM:621354, 12/12)
- INPP5E: Joubert syndrome with ocular anomaly (ORPHA:220493, very frequent); Isolated Joubert syndrome (ORPHA:475, very frequent); Joubert syndrome 1 (OMIM:213300); 1 more
- ITPR1: spinocerebellar ataxia type 29 (OMIM:117360, 2/5)
- KATNIP: Isolated Joubert syndrome (ORPHA:475, very frequent); Joubert syndrome 26 (OMIM:616784, 3/3)
- KIAA0586: Joubert syndrome with Jeune asphyxiating thoracic dystrophy (ORPHA:397715, occasional); Isolated Joubert syndrome (ORPHA:475, very frequent); short-rib thoracic dysplasia 14 with polydactyly (OMIM:616546, 4/8)
- KIAA0753: Isolated Joubert syndrome (ORPHA:475, very frequent); orofaciodigital syndrome XV (OMIM:617127, 1/1); Joubert syndrome 38 (OMIM:619476, 2/2); 1 more
- KIF7: Orofaciodigital syndrome type 6 (ORPHA:2754, occasional)
- KNL1: microcephaly 4, primary, autosomal recessive (OMIM:604321, 1/2)
- LAMA1: ataxia - intellectual disability - oculomotor apraxia - cerebellar cysts syndrome (OMIM:615960)
- LAMB1: cobblestone lissencephaly without muscular or ocular involvement (OMIM:615191, 4/4)
- LARGE1: Congenital muscular dystrophy with intellectual disability (ORPHA:370968, occasional)
- LETM1: neurodegeneration, childhood-onset, with multisystem involvement due to mitochondrial dysfunction (OMIM:620089, 2/6)
- LNPK: neurodevelopmental disorder with epilepsy and hypoplasia of the corpus callosum (OMIM:618090, 1/3)
- LRPPRC: congenital lactic acidosis, Saguenay-Lac-Saint-Jean type (OMIM:220111, 1/6)
- LRRC32: cleft palate, proliferative retinopathy, and developmental delay (OMIM:619074, 1/3)
- MAB21L1: Cerebello-oculo-facio-genital syndrome (ORPHA:495875, frequent)
- MACF1: lissencephaly 9 with complex brainstem malformation (OMIM:618325, 7/9)
- MAN2C1: congenital disorder of deglycosylation 2 (OMIM:619775, 4/5)
- MAPKAPK5: neurocardiofaciodigital syndrome (OMIM:619869, 1/3)
- MAST1: mega-corpus-callosum syndrome with cerebellar hypoplasia and cortical malformations (OMIM:618273, 3/6)
- MBD5: intellectual developmental disorder, autosomal dominant 1 (OMIM:156200, 1/2)
- MED16: Guillouet-Gordon syndrome (OMIM:621220, 2/21)
- MID1: X-linked Opitz G/BBB syndrome (OMIM:300000, 3/7)
- MKS1: Joubert syndrome with ocular anomaly (ORPHA:220493, very frequent); Isolated Joubert syndrome (ORPHA:475, very frequent)
- MMADHC: Homocystinuria-megaloblastic anemia cblD type (OMIM:620952, 1/1)
- MPL (MPL proto-oncogene, thrombopoietin receptor): congenital amegakaryocytic thrombocytopenia (OMIM:604498)
- MRE11: Ataxia-telangiectasia-like disorder (ORPHA:251347, frequent)
- NAV3: neurodevelopmental disorder with poor or absent speech, dysmorphic facies, and behavioral abnormalities (OMIM:621182, 1/1)
- NCAPG2: Khan-Khan-Katsanis syndrome (OMIM:618460, 1/2)
- NEK1: short-rib thoracic dysplasia 6 with or without polydactyly (OMIM:263520, occasional)
- NOTCH3: autosomal recessive cerebral arteriopathy with subcortical infarcts and leukoencephalopathy 1 (OMIM:621295, 1/1)
- NPHP1: Joubert syndrome with renal defect (OMIM:609583, 1/1); Joubert syndrome with renal defect (ORPHA:220497, very frequent)
- NSD1: Sotos syndrome (ORPHA:821, occasional)
- NSRP1: neurodevelopmental disorder with spasticity, seizures, and brain abnormalities (OMIM:620001, 3/4)
- NSUN6: intellectual developmental disorder, autosomal recessive 82 (OMIM:620779, 1/1)
- NUP37: microcephaly 24, primary, autosomal recessive (OMIM:618179, 3/3)
- OFD1: Isolated Joubert syndrome (ORPHA:475, very frequent); Joubert syndrome 10 (OMIM:300804, 2/2); Orofaciodigital syndrome type 6 (ORPHA:2754, occasional)
- OPHN1: intellectual developmental disorder, X-linked, syndromic, Billuart type (OMIM:300486, 4/5)
- PACS2: developmental and epileptic encephalopathy, 66 (OMIM:618067, 4/14)
- PAFAH1B1: Lissencephaly due to LIS1 mutation (ORPHA:95232, very rare)
- PCGF2 (polycomb group ring finger 2): turnpenny-fry syndrome (OMIM:618371)
- PDE6D: Isolated Joubert syndrome (ORPHA:475, very frequent); Orofaciodigital syndrome type 6 (ORPHA:2754, occasional)
- PGAP1: intellectual disability, autosomal recessive 42 (OMIM:615802, 1/2)
- PI4KA: Bilateral perisylvian polymicrogyria (ORPHA:98889, occasional); polymicrogyria, perisylvian, with cerebellar hypoplasia and arthrogryposis (OMIM:616531, 2/3)
- PIBF1: Isolated Joubert syndrome (ORPHA:475, very frequent)
- PIGU (phosphatidylinositol glycan anchor biosynthesis class U): glycosylphosphatidylinositol biosynthesis defect 21 (OMIM:618590, 2/5)
- PMM2: PMM2-congenital disorder of glycosylation (OMIM:212065, 2/3); PMM2-CDG (ORPHA:79318, occasional)
- POMT1: Congenital muscular dystrophy with intellectual disability (ORPHA:370968, occasional); muscular dystrophy-dystroglycanopathy (congenital with impaired intellectual development), type B, 1 (OMIM:613155, 5/5)
- POMT2: Congenital muscular dystrophy with intellectual disability (ORPHA:370968, occasional); muscular dystrophy-dystroglycanopathy (congenital with impaired intellectual development), type B, 2 (OMIM:613156, 4/4)
- PPFIBP1: neurodevelopmental disorder with seizures, microcephaly, and brain abnormalities (OMIM:620024, 2/14)
- PPP1R21: neurodevelopmental disorder with hypotonia, facial dysmorphism, and brain abnormalities (OMIM:619383, 3/3)
- PRDM13: pontocerebellar hypoplasia, IIA 17 (OMIM:619909, 5/5)
- PRKDC: severe combined immunodeficiency due to DNA-PKcs deficiency (OMIM:615966, occasional)
- PSAT1: PSAT deficiency (OMIM:610992, 1/1); Phosphoserine aminotransferase deficiency, infantile/juvenile form (ORPHA:284417, occasional)
- RAB11B: neurodevelopmental disorder with ataxic gait, absent speech, and decreased cortical white matter (OMIM:617807, 4/4)
- RAB18: Micro syndrome (ORPHA:2510, occasional)
- RAB3GAP1: Warburg micro syndrome 1 (OMIM:600118, 3/7); Micro syndrome (ORPHA:2510, occasional)
- RAB3GAP2 (RAB3 GTPase activating non-catalytic protein subunit 2): Micro syndrome (ORPHA:2510, occasional)
- RAC1: intellectual developmental disorder, autosomal dominant 48 (OMIM:617751, 1/6)
- RAP1B: thrombocytopenia 11 with multiple congenital anomalies and dysmorphic facies (OMIM:620654, 2/2)
- RARS2 (arginyl-tRNA synthetase 2, mitochondrial): pontocerebellar hypoplasia type 6 (OMIM:611523, 1/3)
- RBM10: TARP syndrome (OMIM:311900)
- RBM8A: thrombocytopenia-absent radius syndrome (OMIM:274000, 1/1)
- RERE: neurodevelopmental disorder with or without anomalies of the brain, eye, or heart (OMIM:616975, 4/8); RERE-related neurodevelopmental syndrome (ORPHA:494344, occasional)
- RFX7: intellectual developmental disorder, autosomal dominant 71, with behavioral abnormalities (OMIM:620330, 1/11)
- RNU4ATAC: microcephalic osteodysplastic primordial dwarfism type I (OMIM:210710, 1/10)
- ROBO1: neurooculorenal syndrome (OMIM:620305, 2/7)
- RPE65: Leber congenital amaurosis 2 (OMIM:204100)
- RPGRIP1L: Joubert syndrome with renal defect (ORPHA:220497, very frequent); Joubert syndrome with hepatic defect (ORPHA:1454, very frequent)
- RPS6KC1: neurodevelopmental disorder with spasticity, thin corpus callosum, and decreased brain white matter (OMIM:621460, 1/5)
- SACS: Autosomal recessive spastic ataxia of Charlevoix-Saguenay (ORPHA:98, frequent)
- SASS6: microcephaly 14, primary, autosomal recessive (OMIM:616402, 1/1)
- SEMA6B: epilepsy, progressive myoclonic, 11 (OMIM:618876, 1/4)
- SEPSECS: Pontocerebellar hypoplasia type 2 (ORPHA:2524, very frequent)
- SLC25A19: Amish lethal microcephaly (ORPHA:99742, very frequent); Amish lethal microcephaly (OMIM:607196, 1/1)
- SLC25A24: Fontaine progeroid syndrome (OMIM:612289)
- SMG9 (SMG9 nonsense mediated mRNA decay factor): heart and brain malformation syndrome (OMIM:616920, 1/3)
- SRD5A3: SRD5A3-congenital disorder of glycosylation (OMIM:612379)
- SRPX2: Bilateral perisylvian polymicrogyria (ORPHA:98889, occasional)
- SUFU: Isolated Joubert syndrome (ORPHA:475, very frequent)
- SYT2: myasthenic syndrome, congenital, 7B, presynaptic, autosomal recessive (OMIM:619461, 1/7)
- TAF1: intellectual developmental disorder, X-linked, syndromic 33 (OMIM:300966, 3/6)
- TAF4: intellectual developmental disorder, autosomal dominant 73 (OMIM:620450, 1/1)
- TBC1D20: Micro syndrome (ORPHA:2510, occasional)
- TBCK: hypotonia, infantile, with psychomotor retardation and characteristic facies 3 (OMIM:616900)
- TCTN1: Joubert syndrome 13 (OMIM:614173, 2/2); Isolated Joubert syndrome (ORPHA:475, very frequent)
- TCTN2: Isolated Joubert syndrome (ORPHA:475, very frequent)
- TCTN3: Isolated Joubert syndrome (ORPHA:475, very frequent); Orofaciodigital syndrome type 6 (ORPHA:2754, occasional)
- THG1L: spinocerebellar ataxia, autosomal recessive 28 (OMIM:618800, 5/6)
- THOC2: intellectual developmental disorder, X-linked, syndromic, Kumar type (OMIM:300957, 1/6)
- TM2D3: neurocardiorenal malformation syndrome (OMIM:621379, 1/1)
- TMCO1: Cerebrofaciothoracic dysplasia (ORPHA:1394, frequent)
- TMEM138 (transmembrane protein 138): Joubert syndrome with oculorenal defect (ORPHA:2318, very frequent)
- TMEM216: Joubert syndrome with oculorenal defect (ORPHA:2318, very frequent); Orofaciodigital syndrome type 6 (ORPHA:2754, occasional)
- TMEM218: Isolated Joubert syndrome (ORPHA:475, very frequent); Joubert syndrome 39 (OMIM:619562, 1/8)
- TMEM231 (transmembrane protein 231): Joubert syndrome with oculorenal defect (ORPHA:2318, very frequent); Orofaciodigital syndrome type 6 (ORPHA:2754, occasional)
- TMEM237: Joubert syndrome with renal defect (ORPHA:220497, very frequent); Isolated Joubert syndrome (ORPHA:475, very frequent); Joubert syndrome 14 (OMIM:614424, 2/19); 1 more
- TMEM67: Isolated Joubert syndrome (ORPHA:475, very frequent); COACH syndrome 1 (OMIM:216360); Joubert syndrome with hepatic defect (ORPHA:1454, very frequent); 1 more
- TOGARAM1: Joubert syndrome 37 (OMIM:619185, 1/5); Isolated Joubert syndrome (ORPHA:475, very frequent)
- TOPORS: Orofaciodigital syndrome type 6 (ORPHA:2754, occasional)
- TRRAP: developmental delay with or without dysmorphic facies and autism (OMIM:618454, 6/24)
- TSEN15: Pontocerebellar hypoplasia type 2 (ORPHA:2524, very frequent)
- TSEN2: pontocerebellar hypoplasia type 2B (OMIM:612389, 1/1); Pontocerebellar hypoplasia type 2 (ORPHA:2524, very frequent)
- TSEN34: pontocerebellar hypoplasia type 2C (OMIM:612390); Pontocerebellar hypoplasia type 2 (ORPHA:2524, very frequent)
- TSEN54: Pontocerebellar hypoplasia type 2 (ORPHA:2524, very frequent)
- TUBA1A: Lissencephaly due to TUBA1A mutation (ORPHA:171680, frequent); lissencephaly due to TUBA1A mutation (OMIM:611603, 8/8); Tubulinopathy-associated dysgyria (ORPHA:467166, very frequent)
- TUBB: complex cortical dysplasia with other brain malformations 6 (OMIM:615771, 1/3)
- TUBB2A (tubulin beta 2A class IIa): complex cortical dysplasia with other brain malformations 5 (OMIM:615763, 1/2)
- TUBB2B: complex cortical dysplasia with other brain malformations 7 (OMIM:610031, 2/5); Tubulinopathy-associated dysgyria (ORPHA:467166, very frequent)
- TUBB3: Cortical dysgenesis with pontocerebellar hypoplasia due to TUBB3 mutation (ORPHA:300570, occasional); Tubulinopathy-associated dysgyria (ORPHA:467166, very frequent)
- USP9X: X-linked female restricted facial dysmorphism-short stature-choanal atresia-intellectual disability (ORPHA:480880, occasional)
- VPS35L: Ritscher-Schinzel syndrome 3 (OMIM:619135, 2/2)
- VPS4A: cerebellar hypoplasia-intellectual disability-congenital microcephaly-dystonia-anemia-growth retardation syndrome (OMIM:619273, 1/6)
- VPS51: pontocerebellar hypoplasia, type 13 (OMIM:618606, 1/1)
- WARS2: WARS2-related combined oxidative phosphorylation defect (ORPHA:572798, occasional)
- WLS (Wnt ligand secretion mediator): Zaki syndrome (OMIM:619648, 3/5)
- WSB2: Luo-Agrawal neurodevelopmental syndrome (OMIM:621552, 1/2)
- ZEB2: Mowat-Wilson syndrome due to a ZEB2 point mutation (ORPHA:261552, very rare); Mowat-Wilson syndrome due to monosomy 2q22 (ORPHA:261537, very rare)
- ZNF423 (zinc finger protein 423): nephronophthisis 14 (OMIM:614844); Joubert syndrome with oculorenal defect (ORPHA:2318, very frequent)

Further genes annotated to more specific terms (115):
AFF3 ALG3 ARID1A ARID1B ARID2 ASXL1 ATP6V1A ATP6V1B2 ATP6V1E1 B3GALNT2 B4GALT1 B4GAT1 BCOR BLTP1 BMP4 BRF1 BUB1 BUB1B BUB3 CCDC22 CDC42 CDKN1C CEP57 CHD7 COG8
COL4A1 CRPPA CSF1R DDX3X DHCR7 DOK7 DPF2 DPYSL5 DYNC2H1 DYNC2I1 DYNC2I2 EBP ESCO2 EVC EVC2 FAR1 FGFR1 FKTN FLVCR2 FTO GEMIN4 GeneID:105259599 GLDN GLI3 GPC4
GRM1 GTF3C3 GTPBP2 HRAS IFT80 IGF2 INTS1 KCNQ1 KCNQ1OT1 KIF21A KIF5A KLHL20 KRAS L1CAM MAGEL2 MDH1 MED11 MTM1 MUSK MYOD1 NPHP3 NRAS NUP88 PGAP2 PHGDH
PIEZO2 PIGN PLCH1 PLG POGZ POLR1A POLR3A POMGNT1 POMGNT2 POMK PPP1CB PTBP1 RAPSN RBMX RNF113A RPGRIP1 RXYLT1 SEMA3E SLC18A3 SLC35A2 SMARCA4 SMARCB1 SMARCC2 SMARCD1 SMARCE1
SOX11 SOX4 TBC1D24 TBC1D32 TMEM107 TRAPPC9 TRIP13 TXNDC15 VLDLR WASHC5 WDR35 WDR73 WDR81 ZIC1 ZIC4

Phenotype: Cerebellar vermis hypoplasia
Underdevelopment of the vermis of cerebellum.
Identifier: HP:0001320
Synonyms: Cerebellar vermal hypoplasia; Hypoplasia of the cerebellar vermis; Hypoplastic cerebellar vermis
Parent terms: is a Cerebellar hypoplasia; is a Aplasia/Hypoplasia of the cerebellar vermis
Child terms with annotated genes: Dandy-Walker malformation (150); Inferior cerebellar vermis hypoplasia (18)
